Lactobacillus johnsonii NCC 533: curated Gene Ontology annotations
Source: UniProt-GOA
Evidence codes: EXP inferred from experiment; IDA direct assay; IGI genetic interaction; IMP mutant phenotype; IPI physical interaction

host cell surface binding (molecular function, GO:0046812)
- groEL (Chaperonin GroEL): enables, IDA (occurs in colon epithelial cell; occurs in mucus; occurs in colon epithelial cell) PMID:16368998

inulosucrase activity (molecular function, GO:0047725)
- inuJ (Inulosucrase): enables, EXP PMID:21801732; enables, EXP PMID:18408060

laminin binding (molecular function, GO:0043236)
- eno2 (Enolase 2): enables, IDA PMID:17892475
- eno1 (Enolase 1): enables, IDA PMID:17892475
- eno3 (Enolase 3): enables, IDA PMID:17892475

protein binding (molecular function, GO:0005515)
- eno2: enables, IPI with UniProtKB:P00747 PMID:17892475
- eno1: enables, IPI with UniProtKB:P00747 PMID:17892475

Gram-positive-bacterium-type cell wall (cellular component, GO:0009275)
- tuf (Elongation factor Tu): located in, IDA PMID:15039339

cell surface (cellular component, GO:0009986)
- groEL: located in, IDA PMID:16368998

cytoplasm (cellular component, GO:0005737)
- tuf: located in, IDA PMID:15039339

external side of cell wall (cellular component, GO:0010339)
- tuf: located in, IDA PMID:15039339

plasma membrane (cellular component, GO:0005886)
- tuf: located in, IDA PMID:15039339

adhesion of symbiont to host epithelial cell (biological process, GO:0044651)
- tuf: involved in, IDA in interaction with taxon 9606 PMID:15039339; involved in, IDA (occurs in intestinal epithelial cell) in interaction with taxon 9606 PMID:15039339

aggregation of unicellular organisms (biological process, GO:0098630)
- groEL: involved in, IDA (happens during response to acidic pH) in interaction with taxon 992072 PMID:16368998

positive regulation of interleukin-8 production (biological process, GO:0032757)
- tuf: involved in, IMP PMID:15039339
- groEL: involved in, IGI with UniProtKB:P08571 (occurs in macrophage; occurs in blood; occurs in intestinal epithelium) PMID:16368998

symbiont-mediated perturbation of host cellular process (biological process, GO:0044068)
- tuf: involved in, IDA in interaction with taxon 9606 PMID:15039339
